inter-coracoid joint
Danio rerio, Alliance of Genome Resources curated wild-type expression

Joint between the right and left coracoid bones of the pectoral girdle.

Identifier: ZFA:0005470
Parent terms: is a joint
Aspect: zebrafish anatomy

Genes expressed here (1):
- prg4b (proteoglycan 4b): (Juvenile:Days 30-44, RNA in situ) PMID:27434666
